Compound: SB-590885
Species: Homo sapiens
Database: Probes & Drugs

Targets (7):
- AKT3 (AKT serine/threonine kinase 3): inhibitor; biochemical pActivity 5.72
- BRAF (B-Raf proto-oncogene, serine/threonine kinase): inhibitor; biochemical pActivity 7.05
- COQ8A (coenzyme Q8A): inhibitor; biochemical pActivity 5.94
- NNT (nicotinamide nucleotide transhydrogenase): inhibitor; biochemical pActivity 5.77
- RAF1 (Raf-1 proto-oncogene, serine/threonine kinase): inhibitor
- RIPK2 (receptor interacting serine/threonine kinase 2): inhibitor; biochemical pActivity 6.17
- STK26 (serine/threonine kinase 26): inhibitor; biochemical pActivity 5.66
